PMC5195921 F8
Homo sapiens, Enrichr library PFOCR Pathways 2023

Study: PMC5195921
Set type: genes read from a pathway figure of a published paper
Resource: https://pfocr.wikipathways.org/

Genes (9):
FGF21, CYP7B1, CD36, GHR, PPARA, CYP7A1, JAK2, CYP8B1, CYP27A1
